Gcn5 (Gcn5 acetyltransferase)
Drosophila melanogaster, ChIP-Atlas target genes

Method: ChIP-seq peaks within 1 kb of the transcription start site, averaged over public experiments; at most 1,000 genes are listed

Genes ranked by mean peak score (1000):
unc-5, Tpst, CG46311, RpL30, CG6073, CG34130, nemy, Tlk, Rala, Abd-B, sgll, CG2993, Galphai, RabGGTa, tun, CG8249, CG10357, Mpcp2, CG43246, CG6966, mRpL13, CG10602, ro, T48, cib,
Abl, Sap-r, TER94, Lk6, CG8306, lace, N, CG31279, CG12986, Dlg5, CG4970, bcd, Svil, ORY, CG1354, Sar1, htk, nrv2, Wdr62, CG3358, CG3009, Top2, CG10026, CG5674, Lac,
CG13896, mtSSB, Socs36E, CG17681, Atpalpha, Ziz, Obp28a, PhKgamma, ush, pico, Nup205, lectin-22C, Su(dx), CG13306, nxf4, CG6154, Ald1, NAT1, BTBD9, Atg8a, CG32301, Meltrin, Rubicon, Npc2b, Reg-2,
CG3626, sp3, Sxl, lobo, csw, CG4293, Appl, dco, Sirup, CG7227, Aps, Vha55, Snx3, wgn, UQCR-Q, Actn3, DIP-iota, CG34345, CG10600, CG6621, Fkbp59, CG3808, ec, spirit, CG12065,
Fntb, tej, Hml, MCU, RpS11, Mfe2, GstS1, CG9902, nej, Tak1, p23, Lnk, CG43658, CG14762, THADA, Hers, Acsl, Snp, CG13501, CG10232, PolI, Fuca, CG11714, CG30286, trx,
Oatp30B, CG12236, CG33465, yrt, CG42662, CG31689, Atox1, Men-b, CG6051, RpL23, CG13531, eIF4G2, CG33111, inc, CG14795, CG1607, Unc-76, CG16903, Gp150, galectin, Mapmodulin, CG2924, CG13096, Mtpalpha, chn,
CG31909, LanB2, CG31928, Pi3K68D, tko, Ugt316A1, Sfxn2, snRNP-U1-C, gukh, Uba1, shot, mtd, RpS28a, Mgat2, Axn, Ogdh, fs(1)N, DAAM, P5cr-2, CG5823, Tpi, CG3548, ATPsynF, for, alt,
CG7655, InR, EDTP, Hacd2, alph, CG31041, Tsp42Ee, Tsp42Ed, Tim17b1, CG42354, prage, Adar, ftz-f1, RFeSP, CG34033, CG1648, Hnf4, jagn, RpL23A, CG15517, jumu, esc, Tfb5, SelT, Rtnl1,
CG31917, CG13430, BORCS7, Pomp, Fancm, Exn, toc, Pits, PpV, CG13917, CG8635, raw, CG34250, CG43693, CG11964, pkaap, crp, Mat1, wake, loco, Asator, Pglym78, CG11882, Cks30A, nod,
cindr, mus301, Setx, trbd, dmt, Rab26, Pc, Bx, CG12054, ATPsynC, dachs, CheA29a, dre4, CG32196, cnc, RpL3, CG6693, Tgi, Abp1, Dpm3, CG9018, ACXD, CG9171, CG17746, Shmt,
CG3726, CG43844, HisRS, CG6470, CG33453, CG11050, CG31637, l(2)09851, CG13949, Syn2, Tmem18, Dyb, DUBAI, Gnf1, RpL22, aqz, CG15025, Mad1, Drep2, CG4238, bark, bam, CG14903, bun, sktl,
smg, CG5087, ome, CG43121, VhaAC45, Gnptab, DJ-1alpha, CG4174, CG13380, Ubc6, CG33170, CG33169, AMPdeam, snRNP-U1-70K, tzn, CG3698, Secp43, ND-B8, PIG-Wb, Gk2, pan, CycT, DPCoAC, CG5180, Khc-73,
Spn28Db, Np, stc, CG9399, CG7692, CG5273, CG7785, CG18528, raskol, CG2082, Pgant4, CG34054, CG4502, scramb1, Syb, cno, Ufd1, NaPi-III, Tsp96F, SppL, CheB93b, Set2, CG1998, CG7707, Afg3l2,
RpS15, CG4927, Orc4, CG12849, Fam92, Drp1, CG13689, Prosalpha5, CG8366, CheB93a, Ptpmeg2, CG10433, spir, RpS3, RhoGEF3, Myo31DF, CG6094, CG7546, Rsbp15, CG4860, mad2, CG33177, Eaf, CG2059, CG1677,
Raf, RpS10a, CG10365, Ero1L, alien, Try29F, CG18661, cic, CG10177, ppk8, DIP-alpha, LysB, CG3638, RpL37-1, RpL37A, CrebB, CG5758, Myd88, Zip99C, CG34133, CG8173, betaCOP, RpS29, cyp33, CG34194, cos,
Dhx15, Etf-QO, Eh, TfIIEalpha, ASPP, Idh, CG4259, pdgy, CG9030, SNF4Agamma, CG31021, CG2246, gudu, CG5149, CG42788, CG13912, l(3)psg2, CG42340, CG3918, IM18, Eglp1, CG43209, CG42560, CG42559, CG10332,
CG15531, Glyp, Rca1, Unc-115a, PAN3, CG32486, Vha68-2, UbcE2H, ast, S, cyst, fal, eIF3d1, GILT2, pyd, Ulp1, Cyp6a16, CG34355, dod, Snx27, tay, CG31816, r-l, dmrt93B, spg,
Apc, Cul1, CG12159, CG5292, mdy, CG43886, CSN6, CG2017, nanos, CG11779, tant, Jon65Ai, nudC, CG9674, bbg, pk, SP, CG3556, CG13192, ScsbetaA, CG7049, CG3407, Hrs, CG31683, CG18858,
smash, RpS30, LeuRS-m, Dhc64C, Septin1, mIF2, norpA, mRpL33, Polr1H, CG43072, CG10011, Prx2, Frl, CG13484, tou, r, Nemp, CG31687, Ctr1B, Coq2, CAHbeta, TfIIA-S, Pli, CG42680, CG8611,
nuf, NHP2, Echs1, goe, QIL1, Eip75B, arr, Gga, mnb, CG6788, alphaTub84B, Tailor, Sgs3, CG33272, Eip63E, RhoGAP100F, FeCH, rtv, Dlic, Taf1, Sfp84E, obe, Trissin, pzg, CG12974,
Fib, CG3085, egl, CG13560, CG3040, dx, RpL7A, CG5447, nan, mys, fs(1)h, ssp3, Remo, mRpL1, CG9626, Act42A, Gbeta76C, CG8765, shps, RhoU, Naxe, CG6420, CG14244, CG34253, mthl10,
vig, CG11030, Plc21C, bel, CG9988, polo, CG7029, CG8675, brat, IFT52, COX5B, CG6479, Tis11, PRAS40, CG42353, CG2321, CG2006, CG18011, shakB, rumi, Usp12-46, CG14990, stx, ras, vas,
solo, TfIIS, bbc, cpo, RpL41, NaCP60E, tau, puc, CG3662, stl, CycB, CG14252, Pop2, LTV1, CG6928, zpg, Rexo5, Spec2, RpL13A, Dph4, porin, SmydA-3, Cdc23, CG15358, Drat,
Cyt-b5, fz4, Nepl8, Ehbp1, gnu, CG6428, rgr, Lnpk, Dna2, Chsy, PpD6, Sgt1, lin, Pgi, Gdap2, CG1239, c11.1, RpL7, Ripalpha, CG6023, fl(2)d, CG13339, Reck, Pvr, CG4269,
RpS21, CG7987, CG44094, CG14414, nsl1, Acyp2, CG14657, dia, Rhau, CG18508, CG11444, CG30059, Map205, wac, DIP2, Ing3, CG34435, CG30428, RpS4, CG33557, CG2991, Rlip, robo1, Art4, CASK,
Actbeta, CG11815, acs, hpo, CG15120, Poc1, lute, c(3)G, CG17855, Os-C, CD98hc, Wee1, Sur-8, l(3)73Ah, CG32163, CG33502, CG32857, CG32500, gammaSnap2, CG42814, CG42813, CG32409, eIF2Bepsilon, Ocrl, Nplp4,
CG9628, drongo, Cog8, RpL17, mip120, Paip2, Ufl1, CG1943, Eaf6, Fas1, Ccdc114, CG31729, CG31457, Aldh-III, Nf1, Sin3A, Amph, Obp56b, CG5510, wcy, CG4949, 312, Spn, Trf4-1, CG13893,
LysRS, Hecw, hts, CalpA, Polr2H, CG11247, CG32473, g, Itpr, Dronc, CG6685, r2d2, Herp, CG34280, CG34279, CG15515, Ets97D, PDZ-GEF, Mbs, Diap1, Pcf11, Cyp6a22, Sos, CG16888, mtgo,
unc, CG15445, SCaMC, dup, SRPK, CG12617, CG6282, CG5989, su(Hw), Polr2I, Su(fu), CG31347, Arp1, sli, mRpL47, Kdm3, CG8176, CG12112, jar, CG6465, CG34458, bgm, Uba5, TppII, ND-MWFE,
CG15629, Gem3, CG32061, Cpsf6, Crtc, CG8950, Mov10, e(y)3, Rcd-1, CG5886, CG14545, CG3104, RpS17, MTF-1, Teh1, CG30195, CG2852, dom, CG30394, ey, Yod1, CG15213, Sik3, CG42855, Larp4B,
CG30380, CG30379, retm, frj, Cpsf160, Asx, Tbc1d15-17, Gycalpha99B, CG7582, CG11617, TAF1B, Invadolysin, RpL14, Nelf-E, Dpit47, Adf1, Uch-L5, Jarid2, Ets96B, CG5805, scrib, plum, Sfmbt, CG5439, CG43925,
kuk, Keap1, CG10418, CG2790, CG12851, CG32647, dpr2, kis, CG5877, Socs16D, tinc, Alg1, CG34299, milt, sigmar, l(2)dtl, CG6345, Hydr1, CG18659, CG11788, CG10444, NUCB1, WASp, Nacalpha, CG14186,
CG7509, P58IPK, CG14635, rdgBbeta, CG34288, AGO1, Orai, atl, Acsf2, Rcc1, px, lig, CG17977, tacc, atms, CG1764, Pax, CG32700, Lap1, Agps, Cbl, SREBP, Gyc76C, CG42637, aus,
U2af38, Stip1, pnut, tws, CG11362, promL, CG6040, neur, hyx, CG16964, Not1, GstD11, Nt5c, Tep2, Smyd4-4, SkpB, Tep3, spn-B, Afti, ATPsynE, KrT95D, PolA2, CG31064, CG7156, 14-3-3epsilon,
Cnx99A, CG4390, SkpA, Oli, mrj, crok, CG7798, CG6583, shn, mthl14, E(bx), CG34376, Mettl3, MtnA, CG8500, jp, VhaPPA1-1, Spn88Eb, Mau2, CG9801, Nasp, Plp, mRpL53, CG33155, timeout,
Scm, Dh44, CG34308, PolrMT, CG14339, CG1622, Gug, CG6983, msk, Arp3, AdipoR, RpS12, Adk2, RpS23, CG3457, CG17777, Shrm, Ltn1, Kank, CG9300, CG43066, RtcB, CG5214, CG17734, CG34462,
hppy, zip, uzip, Galphaq, CG45086, CG4476, mEFTu1, Septin4, CG4678, jvl, eff, mthl2, TM9SF3, CG44001, CG44000, CG33995, CG31650, ball, His2Av, bug, Diap2, Duba, CG42832, CG15824, CG6933,
CG17145, Rrp42, Prosbeta1, bbx, CG33632, Nelf-A, CG3337, blot, RIOK2, GlnRS, CG45084, BicC, ACOX1, waw, nonA-l, Trx2, Lectin-galC1, RpL36A, Megf8, CG6999, Dd, CG1486, Fkbp12, AANATL4, CG9986,
Eogt, Nhe3, CG8661, CG32107, CG30467, HnRNP-K, CG10038, CCT2, CG8861, CG17544, Mur11Da, Tim10, Ppcdc, CG42497, CG42496, LSm7, BuGZ, Caf1-180, MFS16, CG34203, Or9a, Neb-cGP, Fmr1, Cyp12b2, Pms2,
l(2)05714, CG14043, hang, AnxB11, Lcp3, Lcp2, CG13707, CG6195, CG31220, CG14275, CG6962, CG31368, His2B:CG33868, c12.2, c12.1, Jupiter, CG14710, mub, CG42495, klar, agt, Tm1, Cpr, Polr2E
